Gene list: AKT2
Species: Homo sapiens
Database: Harmonizome dataset PhosphoSitePlus Substrates of Kinases
Description: v-akt murine thymoma viral oncogene homolog 2. This gene is a putative oncogene encoding a protein belonging to a subfamily of serine/threonine kinases containing SH2-like (Src homology 2-like) domains. The gene was shown to be amplified and overexpressed in 2 of 8 ovarian carcinoma cell lines and 2 of 15 primary ovarian tumors. Overexpression contributes to the malignant phenotype of a subset of human ductal pancreatic cancers. The encoded protein is a general protein kinase capable of phophorylating several known proteins. [provided by RefSeq, Jul 2008] (NCBI Entrez Gene Database, 208)
Link: http://www.ncbi.nlm.nih.gov/gene/208
Set type: kinase
Association: substrate-kinase associations from low-throughput or high-throughput phosphoproteomics data
Measurement: association by data aggregation

Genes (28):
- ANKRD2 (ankyrin repeat domain 2)
- C2CD5 (C2 calcium dependent domain containing 5)
- CBY1 (chibby 1, beta catenin antagonist)
- CD34 (CD34 molecule)
- CHUK (component of inhibitor of nuclear factor kappa B kinase complex)
- CLK2 (CDC like kinase 2)
- CTNNB1 (catenin beta 1)
- EDC3 (enhancer of mRNA decapping 3)
- ESR1 (estrogen receptor 1)
- EZR (ezrin)
- FLNC (filamin C)
- GAPDH (glyceraldehyde-3-phosphate dehydrogenase)
- H3C1 (H3 clustered histone 1)
- HTRA2 (HtrA serine peptidase 2)
- KHSRP (KH-type splicing regulatory protein)
- MAP3K5 (mitogen-activated protein kinase kinase kinase 5)
- MYO5A (myosin VA)
- PCBP1 (poly(rC) binding protein 1)
- PITX2 (paired like homeodomain 2)
- PPARGC1A (PPARG coactivator 1 alpha)
- PPIF (peptidylprolyl isomerase F)
- RACGAP1 (Rac GTPase activating protein 1)
- SGTA (small glutamine rich tetratricopeptide repeat co-chaperone alpha)
- SH3RF1 (SH3 domain containing ring finger 1)
- SIK2 (salt inducible kinase 2)
- STXBP4 (syntaxin binding protein 4)
- TMOD3 (tropomodulin 3)
- XIAP (X-linked inhibitor of apoptosis)
